# tRNA (m7G46) methyltransferase complex

Organism: Canis lupus familiaris
Source: Gene Ontology annotations
Aspect: cellular component
Evidence codes: IEA electronic annotation

A protein complex involved in the catalysis of the formation of the modified nucleotide 7-methylguanine (at position 46 in certain tRNAs, such as tRNA(phe) and tRNA(met). In yeast, it is a heterotetramer of two subunits, Trm8 (catalytic) and Trm82 (WD repeat).

Genes annotated directly (2):
- WDR4 (WD repeat domain 4): part of, IEA
- METTL1 (methyltransferase 1, tRNA methylguanosine): part of, IEA

Identifier: GO:0106143
Synonyms: Trm8-Trm82 complex; tRNA (m7G46) methyltransferase; tRNA m7G methylation complex
Parent terms: is a tRNA methyltransferase complex
